Organism: Homo sapiens
Source: Harmonizome dataset HuGE Navigator Gene-Phenotype Associations
Set type: phenotype
Association: gene-phenotype associations by automated GWAS curation
Measurement: genetic association by text-mining

Genes (13):
- NOS3 (nitric oxide synthase 3)
- SOD2 (superoxide dismutase 2)
- MSLN (mesothelin)
- SOD3 (superoxide dismutase 3)
- GSTM1 (glutathione S-transferase mu 1)
- GSTP1 (glutathione S-transferase pi 1)
- NOS2 (nitric oxide synthase 2)
- CAT (catalase)
- EPHX1 (epoxide hydrolase 1)
- GSTT1 (glutathione S-transferase theta 1)
- TGFB1 (transforming growth factor beta 1)
- OGG1 (8-oxoguanine DNA glycosylase)
- SERPINA1 (serpin family A member 1)

Gene list: Asbestosis
A pneumoconiosis caused by inhalation and retention of asbestos fibers. (Human Disease Ontology, DOID_10320)
